Organism: Bos taurus
Source: Gene Ontology annotations
Aspect: biological process
Evidence codes: IEA electronic annotation; ISS sequence or structural similarity

Genes annotated directly (1):
- PLIN5 (perilipin 5): involved in, ISS; IEA

Genes annotated directly: involved in, IEA (5):
- ABCD2 (ATP binding cassette subfamily D member 2)
- IRS1 (insulin receptor substrate 1)
- IRS2 (insulin receptor substrate 2)
- MTLN (mitoregulin)
- TWIST1 (twist family bHLH transcription factor 1)

GO term: positive regulation of fatty acid beta-oxidation
Any process that activates or increases the frequency, rate or extent of fatty acid beta-oxidation.
Identifier: GO:0032000
Synonyms: up regulation of fatty acid beta-oxidation; up-regulation of fatty acid beta-oxidation; upregulation of fatty acid beta-oxidation
Parent terms: is a regulation of fatty acid beta-oxidation; is a positive regulation of fatty acid oxidation; is a positive regulation of lipid catabolic process
Regulates: positively regulates fatty acid beta-oxidation
